AAAUCGG
Arabidopsis thaliana, miEAA, miRBase Seed family mature

microRNAs (2):
ath-miR2933a, ath-miR2933b
